Anoplogaster cornuta: curated Gene Ontology annotations
Source: UniProt-GOA
Evidence codes: ISS sequence or structural similarity

mitochondrial inner membrane (cellular component, GO:0005743)
- mt-cyb (Cytochrome b): located in, ISS
